Organism: Mus musculus
Source: Mouse Genome Informatics, Mammalian Phenotype annotations of single-gene genotypes

Genes whose perturbation gives this phenotype (15):
- Amigo1 (adhesion molecule with Ig like domain 1): Amigo1<tm1.1(KOMP)Vlcg>/Amigo1<tm1.1(KOMP)Vlcg> PMID:35169021
- Cngb1 (cyclic nucleotide gated channel beta 1): Cngb1<tm1.1Biel>/Cngb1<tm1.1Biel> PMID:15634774
- C3ar1 (complement component 3a receptor 1): C3ar1<tm1Cge>/C3ar1<tm1Cge> PMID:23074214
- Gja10 (gap junction protein, alpha 10): Gja10<tm1Kwi>/Gja10<tm1Kwi> PMID:16820008; Gja10<tm1Kwi>/Gja10<+> PMID:16820008
- Megf10 (multiple EGF-like-domains 10): Megf10<tm1a(KOMP)Jrs>/Megf10<tm1a(KOMP)Jrs> PMID:22407321
- Erc2 (ELKS/RAB6-interacting/CAST family member 2): Erc2<tm1Toh>/Erc2<tm1Toh> PMID:22933801
- Mef2d (myocyte enhancer factor 2D): Mef2d<tm1.2Tfur>/Mef2d<tm1.2Tfur> PMID:25757744
- Crx (cone-rod homeobox): Crx<tm1Clc>/Crx<tm1Clc> PMID:14730587
- Otx2 (orthodenticle homeobox 2): Otx2<tm12.1Asim>/Otx2<tm12.1Asim> PMID:24234651; Otx2<tm11Asim>/Otx2<+> PMID:24234651
- Gnat2 (G protein subunit alpha transducin 2): Gnat2<m1Erica>/Gnat2<m1Erica> PMID:23580486
- Syne2 (spectrin repeat containing, nuclear envelope 2): Syne2<cpfl8>/Syne2<cpfl8> PMID:26066746
- Megf11 (multiple EGF-like-domains 11): Megf11<tm1a(EUCOMM)Wtsi>/Megf11<tm1a(EUCOMM)Wtsi> PMID:22407321
- Cacna1f (calcium channel, voltage-dependent, alpha 1F subunit): Cacna1f<tm1Ntbh>/Y PMID:16155113; Cacna1f<tm1Ntbh>/Cacna1f<tm1Ntbh> PMID:16155113; Cacna1f<nob2>/Cacna1f<nob2> PMID:16597347; 4 more
- Eml1 (echinoderm microtubule associated protein like 1): Eml1<tvrm360>/Eml1<tvrm360> PMID:32221352
- C3 (complement component 3): C3<tm1Crr>/C3<tm1Crr> PMID:23074214

Further genes annotated to more specific terms (4):
- Foxn4 (forkhead box N4)
- Rorb (RAR-related orphan receptor beta)
- Ptf1a (pancreas specific transcription factor, 1a)
- Prox1 (prospero homeobox 1)

Phenotype: abnormal retina horizontal cell morphology
any structural anomaly of the laterally interconnecting neurons in the outer plexiform layer of the retina that connect rods of one part of the retina with cones in another part of the retina
Identifier: MP:0006068
Synonyms: abnormal horizontal cell morphology; abnormal retinal horizontal cell morphology
Parent terms: is a abnormal sensory neuron morphology; is a abnormal retina morphology
Child terms with annotated genes: absent retina horizontal cells (4)
